# PPP2R3B

Organism: Homo sapiens
Source: Harmonizome dataset Pathway Commons Protein-Protein Interactions
Set type: interacting protein
Association: protein-protein associations from low-throughput or high-throughput protein-protein interaction data
Measurement: association by data aggregation

protein phosphatase 2, regulatory subunit B'', beta. Protein phosphatase 2 (formerly named type 2A) is one of the four major Ser/Thr phosphatases and is implicated in the negative control of cell growth and division. Protein phosphatase 2 holoenzymes are heterotrimeric proteins composed of a structural subunit A, a catalytic subunit C, and a regulatory subunit B. The regulatory subunit is encoded by a diverse set of genes that have been grouped into the B/PR55, B'/PR61, and B''/PR72 families. These different regulatory subunits confer distinct enzymatic specificities and intracellular localizations to the holozenzyme. The product of this gene belongs to the B'' family. The B'' family has been further divided into subfamilies. The product of this gene belongs to the beta subfamily of regulatory subunit B''. [provided by RefSeq, Apr 2010] (NCBI Entrez Gene Database, 28227)

Genes (441):
PPP2R1B, CROCC, BUB1, TRRAP, PLA2G4A, ALPK3, CDC26, EPB41L4A, TAF2, SGO2, SMYD4, BCAR1, TMPRSS11A, PPME1, RAB11FIP5, PRG4, TRABD2A, AJAP1, H2AZ1, ZNF586, SH3RF1, PCLO, PLOD2, PPP2R5E, PPA2,
CCNB3, NAV3, WIPF1, STRN, SMC6, FZD10, CKAP4, SDF4, PPP2R5A, MOB4, TBC1D22B, PML, CSNK2A2, YAF2, TEX2, ARG1, PPIP5K2, LGALS7B, TRIM44, PPP2CA, PPP2R2A, RAD50, ATP5PO, DDX51, PRR11,
LGALS1, STRN4, FN1, RPP30, LRP1B, EBAG9, USP36, SUCLG1, CTTN, MFHAS1, MIDEAS, ZBTB40, GEMIN5, TMA7, CCT5, PSMA3, GABRR1, TPH1, PDHA2, TRAK1, VRK1, CTR9, KLF10, MAGEB10, RAG1,
EP400, AHNAK, RB1, MAPKAPK5, VCY, ST6GALNAC6, PPFIA2, TDG, TUBB6, ERP44, ASXL1, CTTNBP2NL, SRP19, RRM1, C4A, CBFB, SHANK2, ACACB, CTTNBP2, NPR1, MCF2L2, ETV3, CDC6, NPTX2, WDFY3,
CCT7, CFAP91, PPARG, MCTP2, DNAH8, DENND3, FOSL2, AGK, CCT4, NR4A1, SDHA, PRR15, KIF20B, DYNC1LI1, TMEM131L, EHHADH, CEP170, JUN, CCT8, PPFIA3, SLC25A10, KDM4D, SPACA9, RBM10, TUFM,
MUC3A, DUSP15, CNOT4, SNRPF, RABEPK, HMGN3, DNAJC8, TCP1, PPFIA1, FAF2, LCN12, DDX24, WDR5, HMGB2, DNAJB12, ELOF1, CEP43, PDS5B, RPRD2, PALD1, RPL39L, ABCA9, ABCA1, SBNO2, RPL22,
ZNF354B, CALCOCO2, ZC3H7B, RPS16, SRC, NPC1L1, QPCTL, PGD, PRRC2A, MRPL14, DYNLRB1, MUC5AC, TENM2, DIRAS2, CENPV, SYNE1, SMTN, PPP2R5C, CCNG1, SART3, TXN, H2AC4, CLEC11A, XKRX, RPS21,
SLAIN2, SQOR, ZNF106, MTRF1, HOXB5, KCNG3, DIP2B, NOP16, SIPA1L3, DPM1, TERF1, LIMS1, MAP7D1, AMMECR1L, HSPB1, FASTKD1, ITGAL, UBA52, FANCM, PPP2R2D, SACS, CYREN, TMEM252, CCT6A, ETV6,
CLSTN1, USP48, AP4B1, INSM1, NOPCHAP1, PPP2R5B, DENND6B, SERPINH1, IFRD2, FLNA, CDV3, UBD, OBSCN, RALGAPA1, IPPK, NFIL3, TRAP1, FRMPD4, POLR3A, MAP3K7, TTLL7, FGF12, ABRA, INTS3, SRSF5,
HYCC2, MAP2, ADAMTS20, NCOR2, RBM39, STRN3, ZBTB18, CACNA1G, H1-1, CDK5RAP2, KANSL2, RBFA, AIFM2, LBX2, CCT2, OTUD6B, SUCLG2, RPL23A, ZZEF1, UBE2S, RBL2, CALD1, UBC, PPP2R1A, NCBP3,
CSMD2, NOL7, PRKAR1B, SPC24, PSMD2, FOXC2, ELFN1, MAP3K5, CEP55, GPR158, CCDC28A, CNOT8, RPL29, CFL1, CLIP4, PREX2, POLG, TNS2, SPRR4, BRWD1, TUBB3, AURKA, RPL30, SHE, PFDN2,
IL1B, ZNF239, DDX55, ZC3H18, SLMAP, OTUD4, RPS27L, ARID4B, PIN4, PDLIM4, BRD10, GARIN6, BICRA, PTBP1, MED12L, RPL26L1, CPSF2, EIF1AY, DHX58, DEXI, ZNF703, KANK2, SNX19, PCBP2, LOX,
RBFOX2, AHNAK2, POP4, ERBIN, FZR1, ATP6V1D, GSK3B, MAP1A, KIF12, TUBA4A, UBA1, H2BC14, KALRN, RIMS2, TBL2, IGBP1, CNTN5, ACACA, H3-3A, NOC2L, PPP2R5D, BAHCC1, MRTFA, IL16, RFX7,
CTBP1, SERTAD1, CSF1, PITX2, MAPKAPK3, RUNX1, CNOT11, RPS28, PSMC1, UQCRFS1, GLIPR2, HCFC2, PKM, MAST4, HRAS, MSL3, KLF3, CHAF1B, SETX, ARID5B, TNPO1, SUPT16H, ABCB1, SPATA31H1, TPP1,
OPHN1, C1orf35, FRMD6, PHF6, RBL1, TRPM1, FAM117B, IMMT, RRP1B, ADNP, UBTF, TNFRSF18, MIB1, SAMD9L, NOMO2, RAD51AP1, GTF3C4, MYO18A, DUSP12, CCT3, TMEM14B, LUZP1, NUP98, NRF1, NCOR1,
MATN4, TNR, SMARCA5, MYC, MAP3K1, ATM, CDC42EP1, PADI2, EXOSC1, ANAPC15, ATP5F1C, HIRA, CYBA, SRSF9, HNRNPC, CAVIN3, ZNF740, MYO1D, HK1, MRGBP, KMT2A, CALU, PLEKHH1, ZFHX3, STRIP1,
EPC1, HOXA10, C8orf33, DRAP1, PHF20, ANLN, HADHB, ACTC1, XYLT1, KIAA0319, GFPT1, NRDC, IGF2BP2, PSMD4, KARS1, GCC1, RPS2, DDX47, CYP2U1, NAIP, SEC11C, BPTF, SPANXN4, MAGI1, HSD17B4,
FERMT3, DUX3, MCM4, MAX, ZNF541, SNRPD2, FOS, DYNC1I1, DACT1, USP10, POLB, AGPAT1, RUNX2, PDAP1, ARFGAP1, CCM2L

Link: http://www.ncbi.nlm.nih.gov/gene/28227
